Set: bcat1
Species: Homo sapiens
Database: Harmonizome dataset GeneRIF Biological Term Annotations
Description: branched chain amino-acid transaminase 1, cytosolic. This gene encodes the cytosolic form of the enzyme branched-chain amino acid transaminase. This enzyme catalyzes the reversible transamination of branched-chain alpha-keto acids to branched-chain L-amino acids essential for cell growth. Two different clinical disorders have been attributed to a defect of branched-chain amino acid transamination: hypervalinemia and hyperleucine-isoleucinemia. As there is also a gene encoding a mitochondrial form of this enzyme, mutations in either gene may contribute to these disorders. Alternatively spliced transcript variants have been described. [provided by RefSeq, May 2010] (NCBI Entrez Gene Database, 586)
Set type: biological term
Association: gene-biological term associations from literature-supported statements describing functions of genes
Measurement: association by literature curation

Genes (4):
BCAT1, RPL11, RPS19, IDH1
